MYLK (Homo sapiens): relations recorded in curated interaction databases

MYLK interacts with ACAT1 (IntAct/BioGRID) [PMID 32707033]; ACLY (IntAct/BioGRID) [PMID 32707033]; ACOT7 (IntAct/BioGRID) [PMID 32707033]; ACTA1 (HPRD) [PMID 11481347]; ACTC1 (HPRD) [PMID 12110694]; ALDH1B1 (IntAct/BioGRID) [PMID 32707033]; ALDH2 (IntAct/BioGRID) [PMID 32707033]; ALK (IntAct/BioGRID) [PMID 14968112]; ANLN (IntAct/BioGRID) [PMID 26496610]; ANXA5 (IntAct/BioGRID) [PMID 32707033]; APPBP2 (IntAct/BioGRID) [PMID 32296183]; ARHGDIA (IntAct/BioGRID) [PMID 32707033]; ATIC (IntAct/BioGRID) [PMID 32707033]; BMI1 (IntAct) [PMID 34316702]; CALM1 (BioGRID/HPRD) [PMID 1519061, 7947686]; CALM2 (BioGRID/HPRD) [PMID 1519061, 7947686]; CALM3 (BioGRID/HPRD) [PMID 1519061, 7947686]; CAMK2D (IntAct) [PMID 29426014]; CAMK2G (HPRD) [PMID 10748018]; CANX (IntAct/BioGRID) [PMID 32707033]; CAPZB (IntAct/BioGRID) [PMID 32707033]; CBR1 (IntAct/BioGRID) [PMID 32707033]; CDC42 (IntAct/BioGRID) [PMID 32707033]; CTBP1 (IntAct) [PMID 31041561]; CTTN (IntAct/BioGRID/HPRD) [PMID 12408982, 25241761, 35831314].
MYLK interacts with DRG1 (IntAct/BioGRID) [PMID 32707033]; E2F4 (BioGRID) [PMID 35253629]; ECH1 (IntAct/BioGRID) [PMID 32707033]; EIF5A (IntAct/BioGRID) [PMID 32707033]; ESD (IntAct/BioGRID) [PMID 32707033]; EZR (IntAct/BioGRID) [PMID 32707033]; FKBP4 (IntAct/BioGRID) [PMID 32707033]; GARS1 (IntAct/BioGRID) [PMID 32707033]; GDI2 (IntAct/BioGRID) [PMID 32707033]; GOPC (IntAct/BioGRID) [PMID 25416956, 32296183]; GOT2 (IntAct/BioGRID) [PMID 32707033]; GRB2 (IntAct) [PMID 17474147]; H4C1 (BIND) [PMID 15765097]; H4C11 (BIND) [PMID 15765097]; H4C12 (BIND) [PMID 15765097]; H4C13 (BIND) [PMID 15765097]; H4C14 (BIND) [PMID 15765097]; H4C15 (BIND) [PMID 15765097]; H4C16 (BIND) [PMID 15765097]; H4C2 (BIND) [PMID 15765097]; H4C3 (BIND) [PMID 15765097]; H4C4 (BIND) [PMID 15765097]; H4C5 (BIND) [PMID 15765097]; H4C6 (BIND) [PMID 15765097]; H4C8 (BIND) [PMID 15765097].
MYLK interacts with H4C9 (BIND) [PMID 15765097]; HNRNPAB (IntAct/BioGRID) [PMID 30021884]; HSPB1 (IntAct/BioGRID) [PMID 25277244]; ISYNA1 (IntAct/BioGRID) [PMID 32707033]; JUN (IntAct) [PMID 25609649]; KCTD12 (IntAct/BioGRID) [PMID 32707033]; LACRT (IntAct/BioGRID) [PMID 32707033]; MAPK3 (HPRD) [PMID 10402467]; MDH2 (IntAct/BioGRID) [PMID 32707033]; ME2 (IntAct/BioGRID) [PMID 32707033]; MLC1 (BioGRID) [PMID 10092231]; MPRIP (BioGRID) [PMID 36736316]; MRPL57 (BioGRID) [PMID 36736316]; MYH9 (IntAct/BioGRID) [PMID 26496610]; MYL12A (IntAct) [PMID 21457715]; MYL12B (BioGRID) [PMID 36736316]; MYL6 (BioGRID) [PMID 36736316]; MYL9 (BioGRID) [PMID 36736316]; MYLK2 (IntAct/BioGRID) [PMID 31980649]; MYO19 (IntAct/BioGRID) [PMID 26496610]; MYO5A (IntAct/BioGRID) [PMID 32707033]; NASP (IntAct/BioGRID) [PMID 32707033]; NCK1 (IntAct) [PMID 17474147]; NPEPPS (IntAct/BioGRID) [PMID 32707033]; NPM1 (IntAct) [PMID 14968112].
MYLK interacts with OAT (IntAct/BioGRID) [PMID 32707033]; OSBPL8 (IntAct/BioGRID) [PMID 32707033]; P4HB (IntAct/BioGRID) [PMID 32707033]; PAICS (IntAct/BioGRID) [PMID 32707033]; PAK1 (BioGRID/HPRD) [PMID 10092231]; PAK2 (HPRD) [PMID 10748018]; PDE6H (BioGRID) [PMID 36736316]; PDIA6 (IntAct/BioGRID) [PMID 32707033]; PGD (IntAct/BioGRID) [PMID 32707033]; PGK1 (IntAct/BioGRID) [PMID 32707033]; PGRMC1 (IntAct/BioGRID) [PMID 32707033]; PIK3R1 (IntAct) [PMID 17474147]; PPP1CB (IntAct/BioGRID) [PMID 26496610]; PPP1R12A (BioGRID) [PMID 36736316]; PRDX6 (IntAct/BioGRID) [PMID 32707033]; PRKCA (HPRD) [PMID 3160694]; PRKCSH (IntAct/BioGRID) [PMID 32707033]; PRKD2 (BIND) [PMID 15231748]; PRKDC (IntAct/BioGRID) [PMID 32707033]; PRKG2 (BioGRID/HPRD) [PMID 6547441]; PRKN (BioGRID) [PMID 35256949]; PRNP (IntAct/BioGRID) [PMID 29791485]; PSAT1 (IntAct/BioGRID) [PMID 32707033]; PTGES3 (IntAct/BioGRID) [PMID 32707033]; RAB10 (IntAct/BioGRID) [PMID 32707033].
MYLK interacts with RHBDD1 (BioGRID) [PMID 36736316]; RIGI (BioGRID) [PMID 32513696]; RPS20 (BioGRID) [PMID 34079125]; SDHB (IntAct/BioGRID) [PMID 32707033]; SDR42E2 (IntAct/BioGRID) [PMID 30021884]; SEC23B (IntAct/BioGRID) [PMID 32707033]; SEPTIN9 (BioGRID) [PMID 30975701]; SHMT2 (IntAct/BioGRID) [PMID 32707033]; SLC1A5 (IntAct/BioGRID) [PMID 32707033]; SRC (BioGRID/HPRD) [PMID 10362724]; STUB1 (IntAct/BioGRID) [PMID 32707033]; TARS1 (IntAct/BioGRID) [PMID 32707033]; TEX101 (IntAct/BioGRID) [PMID 30097533]; TKT (IntAct/BioGRID) [PMID 32707033]; TP53 (BioGRID) [PMID 25144556]; TRMT61A (IntAct/BioGRID) [PMID 32707033]; TSR1 (IntAct/BioGRID) [PMID 32707033]; TXNDC5 (IntAct/BioGRID) [PMID 32707033]; UACA (BioGRID) [PMID 36736316]; UBA1 (IntAct/BioGRID) [PMID 32707033]; VIRMA (BioGRID) [PMID 29507755]; WDR5 (BioGRID) [PMID 33022573]; XPNPEP1 (IntAct/BioGRID) [PMID 32707033]; ZBTB18 (IntAct) [PMID 35800763].
MYLK is in a complex with ABL1 (CORUM) [PMID 20861316]; CTTN (CORUM) [PMID 20861316].